# dna ligation involved in dna repair

Organism: Homo sapiens
Source: Harmonizome dataset GO Biological Process Annotations
Set type: biological process
Association: gene-biological process associations from curated gene annotations
Measurement: association by literature curation

The re-formation of a broken phosphodiester bond in the DNA backbone, carried out by DNA ligase, that contributes to DNA repair. (Gene Ontology, GO_0051103)

Genes (7):
- LIG3 (DNA ligase 3)
- LIG4 (DNA ligase 4)
- HMGB2 (high mobility group box 2)
- PAXX (PAXX non-homologous end joining factor)
- XRCC4 (X-ray repair cross complementing 4)
- LIG1 (DNA ligase 1)
- HMGB1 (high mobility group box 1)

Link: http://amigo.geneontology.org/amigo/term/GO:0051103
